Organism: Caenorhabditis elegans
Source: Alliance of Genome Resources curated wild-type expression

Genes expressed here (10):
- ceh-13 (Homeobox protein ceh-13): (Nematoda Life Stage, in situ reporter) PMID:18981268
- egl-5 (Homeobox protein egl-5): (Nematoda Life Stage, immunohistochemistry) PMID:10049576
- etr-1 (RRM domain-containing protein): (Nematoda Life Stage, in situ reporter) PMID:10556089
- gsa-1 (Guanine nucleotide-binding protein G(s) subunit alpha): (Nematoda Life Stage, in situ reporter) PMID:9272860
- lev-11 (Levamisole resistant protein 11;Tropomyosin;Tropomyosin isoforms a/b/d/f;Tropomyosin isoforms c/e): (Nematoda Life Stage, in situ reporter) PMID:7666414
- lin-39 (Homeobox protein lin-39): (Nematoda Life Stage, in situ reporter) PMID:18981268
- plx-1 (Sema domain-containing protein): (Nematoda Life Stage, in situ reporter) PMID:15073148
- smp-1 (Sema domain-containing protein;Semaphorin-1A): (Nematoda Life Stage, in situ reporter) PMID:11959817
- tni-3 (Troponin I 3): (Nematoda Life Stage, RNA in situ) PMID:14747334
- unc-27 (Troponin I 2): (Nematoda Life Stage, in situ reporter) PMID:16624900

Further genes annotated to more specific terms (1):
unc-45

Structure: longitudinal male muscle
specialized muscle type in the posterior of adult male.
Identifier: WBbt:0006909
Parent terms: is a male-specific anatomical entity; is a non-striated muscle; is a muscle of the reproductive system; is a body muscle cell
Child terms with annotated genes: outer logitudinal muscle (1); inner longitudinal muscle (1); caudal longitudinal muscle (1)
